RNAi_-666_19345177
Homo sapiens, Harmonizome dataset ESCAPE Omics Signatures of Genes and Proteins for Stem Cells

Study: PMID:19345177
Set type: PubMedID
Association: gene-PubMedID associations by PubMedID of publication reporting gene signature
Measurement: association by data aggregation

Genes (181):
AASDH, ACADSB, ACOT11, ACSM2A, ADAT3, AHNAK, AHSP, APC, ARL8A, ASCC1, ATN1, ATP2C1, BACH2, BCL9L, BCORL1, BPNT2, C14orf39, CALM3, CCDC15, CCDC184, CCNK, CD22, CDH13, CDH4, CEP350,
CEP41, CFAP126, CFAP70, CIITA, CLDN7, CNOT1, CNPY2, CPEB4, CPSF3, CREG1, CTDSPL, CTR9, CUX1, CXXC1, CYSRT1, DPH1, DRD2, DUSP3, EFR3B, EIF4E, ELAPOR2, ELL2, ETV1, FASTKD3, FBXO5,
FIP1L1, FMO1, FOXP1, FOXP3, FZD10, GCHFR, GLIS3, GNG5, GPR137C, GPT, GUCY1A1, HAGH, HARS1, HEXIM1, HIPK1, HMCN2, HOPX, HOXC9, HSPB7, HTRA1, ICE1, IFT122, IGFBP3, INA, IRAK1BP1,
IWS1, JPH4, KCNH1, KDM5A, KHSRP, KIF11, KLC3, LAPTM5, LIFR, LIN54, LIPH, LY9, MAP3K7, MARCKSL1, MCRS1, MED14, MED31, MICOS13, MIMS1, MKKS, MOGAT1, MRPL38, MRPL55, MRPS30, MTRFR,
MYCBP2, MYH9, MYL10, N4BP2L1, NCAPG2, NDUFS2, NFIX, NFYA, NOVA1, NPC2, NPHP4, NUCLEOLIN, NUDT18, NUDT3, PCBD1, PCID2, PDK1, PDLIM2, PGAP2, PHF23, PIK3R1, PLRG1, PNCK, POU5F1, PPP4R2,
PPTC7, PRKAG1, PRKCZ, PRPF40B, PTBP1, PTEN, PWWP3B, RERE, RHOC, RIF1, RMND5A, RNF2, RNF20, RP9, RPA3, RRP7A, RTF1, SAFB2, SCGN, SEM1, SETD1B, SFRP4, SKIC8, SLAIN1, SLAIN2,
SLC25A35, SOCS4, SOX2, SPRED2, ST8SIA4, STAG1, STAT3, TCF12, THBS3, THOC1, THOC2, TMEM138, TMEM52, TRAPPC6A, TSHB, TSPYL4, TXNIP, UBE2M, UBXN2B, USP19, USP31, VANGL1, VTI1A, WDR5, WDR59,
WNK4, XPNPEP3, ZBTB16, ZBTB20, ZBTB37, ZNF689
